# D-galactonate catabolic process

Organism: Aspergillus nidulans FGSC A4
Source: Gene Ontology annotations
Aspect: biological process
Evidence codes: IBA biological aspect of ancestor; IEA electronic annotation

The chemical reactions and pathways resulting in the breakdown of D-galactonate, the anion of D-galactonic acid.

Genes annotated directly (1):
- ANIA_10599 (uncharacterized protein): involved in, IBA; IEA

Identifier: GO:0034194
Synonyms: D-galactonate breakdown; D-galactonate catabolism; D-galactonate degradation
Parent terms: is a carbohydrate catabolic process; is a aldonic acid catabolic process
